# positive regulation of cholesterol import

Organism: Caenorhabditis elegans
Source: Gene Ontology annotations
Aspect: biological process
Evidence codes: IMP mutant phenotype

Any process that activates or increases the frequency, rate or extent of cholesterol import.

Genes annotated directly (2):
- vit-6 (Vitellogenin-6): involved in, IMP PMID:24957743
- zmp-2 (Matrix metalloproteinase-B): involved in, IMP PMID:24957743

Identifier: GO:1904109
Synonyms: positive regulation of cholesterol uptake; up regulation of cholesterol import; up regulation of cholesterol uptake; up-regulation of cholesterol import; up-regulation of cholesterol uptake; upregulation of cholesterol import
Parent terms: is a positive regulation of cholesterol transport; is a regulation of cholesterol import
Regulates: positively regulates cholesterol import
